slide
Homo sapiens, Harmonizome dataset GeneRIF Biological Term Annotations

Set type: biological term
Association: gene-biological term associations from literature-supported statements describing functions of genes
Measurement: association by literature curation

Genes (9):
CLIP1, DYNC1H1, KCNJ11, KIFC3, NPC1, NPC2, PAFAH1B1, SLC2A1, SMARCA5
